Organism: Homo sapiens
Source: TFLink, small-scale evidence

Targets (1):
- CDKN1A (cyclin dependent kinase inhibitor 1A): inferred by curator [TRRUST]; PMID 29087512, 19491398

Transcription factor: ZBTB5 (zinc finger and BTB domain containing 5)
